# 19945308-Table1a

Organism: Homo sapiens
Source: Harmonizome dataset GeneSigDB Published Gene Signatures
Set type: PubMedID
Association: gene-PubMedID associations by PubMedID of publication reporting gene signature
Measurement: association by data aggregation

Genes (9):
ATP2B4 CLEC3B EDNRB FMO5 PLPP7 PWWP3B SCRN2 SULF1 TGFB1I1

Study: PMID:19945308
Link: http://genesigdb.org/genesigdb/signaturedetail.jsp?signatureId=19945308-Table1a
